# phosphatidylinositol-4,5-bisphosphate binding

Organism: Candida tropicalis MYA-3404
Source: Gene Ontology annotations
Aspect: molecular function
Evidence codes: IEA electronic annotation

Binding to phosphatidylinositol-4,5-bisphosphate, a derivative of phosphatidylinositol in which the inositol ring is phosphorylated at the 4' and 5' positions.

Genes annotated directly (1):
- BEM3 (Bem3p): enables, IEA

Identifier: GO:0005546
Synonyms: 1-phosphatidyl-1D-myo-inositol 4,5-bisphosphate binding; phosphatidylinositol 4,5-bisphosphate binding; PtdIns(4,5)P2 binding
Parent terms: is a phosphatidylinositol phosphate binding; is a phosphatidylinositol bisphosphate binding
